Organism: Homo sapiens
Source: miEAA, miRTarBase mature

microRNAs (28):
hsa-miR-6892-3p hsa-miR-4486 hsa-miR-6724-5p hsa-miR-4723-3p hsa-miR-3187-5p hsa-miR-326 hsa-miR-378g hsa-miR-7110-3p hsa-miR-6817-3p hsa-miR-6873-3p hsa-miR-5189-5p hsa-miR-8485 hsa-miR-4753-3p hsa-miR-6773-5p hsa-miR-3183 hsa-miR-10a-5p hsa-miR-296-5p hsa-miR-130b-5p hsa-miR-6860 hsa-miR-6811-5p hsa-miR-216b-3p hsa-miR-6511b-5p hsa-miR-377-3p hsa-miR-1285-3p hsa-miR-612
hsa-miR-6769b-3p hsa-miR-330-5p hsa-miR-603

microRNA set: GOSR2
